RNA polymerase II complex binding
Candida dubliniensis CD36, Gene Ontology annotations

Binding to an RNA polymerase II core enzyme, a multisubunit eukaryotic nuclear RNA polymerase typically composed of twelve subunits.

Identifier: GO:0000993
Synonyms: RNA polymerase II core binding; RNAP II core binding
Parent terms: is a RNA polymerase core enzyme binding
Child terms with annotated genes: RNA polymerase II general transcription initiation factor binding (1); RNA polymerase II C-terminal domain binding (3)
Aspect: molecular function
Evidence codes: IEA electronic annotation

Genes annotated directly (1):
- CD36_20330 (uncharacterized protein): enables, IEA

Further genes annotated to more specific terms (4):
TAF145 CGT1 CD36_51490 CD36_35520
